fasciculation of motor neuron axon (GO:0097156)
Rattus norvegicus, miEAA, GO Annotations indirect mature

microRNAs (1):
- rno-miR-93-5p
